Set: GABARAPL2
Organism: Homo sapiens
Source: Harmonizome dataset Hub Proteins Protein-Protein Interactions
Set type: hub protein
Association: protein-hub protein associations from aggregated protein-protein interaction data
Measurement: association by data aggregation
GABA(A) receptor-associated protein-like 2.  (NCBI Entrez Gene Database, 11345)
Link: http://www.ncbi.nlm.nih.gov/gene/11345

Genes (527):
AAK1, AAMP, ACAT1, ACTA2, ACTB, ACTBL2, AGL, AGO1, AGO2, AHSA1, ALB, ALDH3A2, ALYREF, ANK2, ANKFY1, ANXA2, ARG1, ATG10, ATG101, ATG13, ATG16L1, ATG2A, ATG3, ATG4A, ATG4B,
ATG5, ATG7, ATP5F1A, ATP5F1B, ATP6V1G2, AZGP1, BCL2L13, BCL2L2, BLMH, C18orf32, C1QBP, CAD, CALCOCO2, CALR, CANX, CAPZB, CARM1, CBR1, CCT2, CCT3, CCT6A, CCT7, CDC5L, CDSN, CHTOP,
CKAP4, CKB, CLINT1, CLTC, CLTCL1, CPSF6, CSTA, CTPS1, CTSA, CUL3, DAP3, DAZAP1, DDX1, DDX17, DDX21, DDX24, DDX3X, DDX5, DHX15, DHX30, DHX36, DHX9, DLST, DNAAF4, DNAH7,
DNAJA1, DNAJC10, DOK1, DOK7, DPF2, DSG1, DSG4, DSP, DUT, DYNC1H1, DYNC1LI1, EBNA1BP2, ECHS1, EEF1A1, EEF1A2, EEF1B2, EEF1G, EEF2, EFTUD2, EGFR, EIF2AK2, EIF3J, EIF4A1, EIF4G1, ELAVL1,
ENO1, ENO2, EPPK1, EPRS1, EWSR1, EXOSC3, EZR, FAU, FLG2, FNBP1, FNIP1, FTO, FTSJ3, FUS, FYCO1, G3BP1, G3BP2, GABARAP, GABARAPL1, GABARAPL2, GAPDH, GARS1, GFAP, GM2A, GOSR1,
GPC6, GPI, GRWD1, GSPT1, GSTP1, GTF3C3, GTPBP4, GUCY2F, GYS1, H1-10, H1-2, H2AC8, H2BC13, H2BC21, H4C1, HACD3, HADHA, HADHB, HBB, HBG1, HNRNPA0, HNRNPA1, HNRNPA2B1, HNRNPA3, HNRNPAB,
HNRNPC, HNRNPD, HNRNPDL, HNRNPF, HNRNPH1, HNRNPH2, HNRNPH3, HNRNPK, HNRNPL, HNRNPM, HNRNPR, HNRNPU, HNRNPUL1, HPRT1, HSD17B10, HSP90AA1, HSP90AA2P, HSP90AB1, HSP90B1, HSPA1A, HSPA1L, HSPA4, HSPA4L, HSPA5, HSPA6,
HSPA7, HSPA8, HSPA9, HSPB1, HSPD1, HSPE1, HSPH1, HYOU1, IARS1, IGF2BP1, IGF2BP3, ILF2, ILF3, IMPDH2, IPO5, IRGQ, JUP, KARS1, KBTBD6, KBTBD7, KEAP1, KHSRP, KPNA6, KRT1, KRT10,
KRT13, KRT14, KRT16, KRT2, KRT24, KRT3, KRT31, KRT33B, KRT35, KRT5, KRT6A, KRT6B, KRT6C, KRT71, KRT75, KRT76, KRT77, KRT78, KRT80, KRT82, KRT85, KRT9, KYAT3, LANCL1, LARP1,
LGALS3BP, LIN7A, LLGL1, LRPPRC, LRRC15, LRSAM1, LUC7L2, LYAR, MAP1B, MAP1LC3A, MAP1LC3B, MAP1LC3C, MARS1, MATR3, MCCC2, MCM7, MDH2, MIF, MLX, MOV10, MPP2, MTPN, MYBBP1A, NAP1L1, NAP1L4,
NASP, NBR1, NCBP1, NCOA7, NEDD4, NEK9, NFKB1, NIPSNAP1, NIPSNAP2, NOC3L, NOM1, NOP2, NPM1, NSF, NSMAF, NUCLEOLIN, NUDT1, NUDT21, NUP210, NUP88, P4HB, PABPC1, PABPC4, PABPN1, PACS1,
PAICS, PAIP2, PCMT1, PDCD6, PDCD6IP, PDIA3, PDIA6, PDXK, PEBP1, PFKP, PFN1, PFN2, PHB1, PHB2, PHGDH, PKM, PKP1, PLOD1, PLOD3, PLRG1, POLD1, POLR2E, PPIA, PPP1CC, PPP2R1A,
PPP2R2B, PPP3CB, PRDX1, PRDX2, PRDX3, PRDX4, PRDX6, PRKAR1A, PRKCI, PRKCSH, PRKDC, PRMT1, PRPF19, PRPF38B, PRPF6, PRPF8, PRPH, PSMA1, PSMA7, PSMD1, PSPC1, PTBP1, PUF60, PURA, PWP1,
PYGL, RAB11FIP5, RAB7A, RABGAP1, RAE1, RANBP2, RANBP6, RANGAP1, RAP1A, RAP2A, RASSF1, RASSF5, RBBP4, RBM28, RBM34, RBM39, RBM4B, RBMXL2, RCBTB1, RCN2, RFC1, RFC2, RFC4, RNF123, RO60,
RPL10, RPL10A, RPL10L, RPL11, RPL12, RPL13, RPL13A, RPL14, RPL15, RPL18, RPL19, RPL21, RPL22, RPL23, RPL23A, RPL24, RPL27, RPL28, RPL3, RPL30, RPL31, RPL34, RPL35A, RPL36, RPL4,
RPL5, RPL6, RPL7, RPL7A, RPL8, RPL9, RPLP0, RPLP1, RPLP2, RPN1, RPS10, RPS11, RPS13, RPS15A, RPS16, RPS17, RPS18, RPS19, RPS2, RPS20, RPS23, RPS24, RPS25, RPS27A, RPS3,
RPS4X, RPS5, RPS6, RPS7, RPS8, RPS9, RPTN, RRP1, RSL1D1, RTCB, RTRAF, S100A9, SAFB2, SAP18, SDHA, SEC23A, SEC23B, SEC24C, SERBP1, SERPINB3, SERPINH1, SF3B4, SFPQ, SLC25A3, SLC25A5,
SMARCA4, SMARCB1, SMARCC1, SMARCC2, SMC1A, SNRNP200, SNRNP27, SNRNP70, SNRPA, SNRPB, SNRPC, SNRPD1, SNRPD2, SNRPD3, SNRPE, SNRPF, SNRPG, SPTAN1, SPTBN1, SQSTM1, SRSF1, SRSF10, SRSF11, SRSF2, SRSF3,
SRSF4, SRSF5, SRSF7, SSB, SSBP1, SSR4, ST13, STBD1, STIP1, STK3, STK4, STRAP, STRBP, SYNCRIP, TAF15, TARDBP, TBC1D15, TBC1D2B, TBC1D5, TCP1, TECPR2, TFG, TGM1, TGM3, THOC6,
TIA1, TIAL1, TKT, TMC1, TMEM160, TNRC6B, TOP1, TP53INP2, TRA2A, TRAP1, TRIM21, TRIM28, TRIM45, TSLIG3A, TSR2, TTBK1, TTBK2, TUBA1C, TUBA4A, TUBB, TUBB1, TUBB4B, TUFM, TUT4, TXN,
U2AF1, U2AF2, UBA5, UBE2O, UBE2R2, ULK1, ULK2, UNC80, VDAC1, VDR, VIM, VPS35, VSIG8, WBP2, WDR5, WDR62, WDR77, XRCC5, XRCC6, XRN2, YAE1, YARS1, YBX1, YBX3, YWHAE,
YWHAZ, ZNF638
